GO term: branched-chain amino acid catabolic process
Species: Saccharomyces cerevisiae S288C
Database: Gene Ontology annotations
Description: The chemical reactions and pathways resulting in the breakdown of amino acids containing a branched carbon skeleton, comprising isoleucine, leucine and valine.
Identifier: GO:0009083
Synonyms: branched chain family amino acid breakdown; branched chain family amino acid catabolic process; branched chain family amino acid catabolism; branched chain family amino acid degradation
Parent terms: is a amino acid catabolic process; is a branched-chain amino acid metabolic process; is a carboxylic acid catabolic process
Child terms with annotated genes: L-isoleucine catabolic process (14); L-leucine catabolic process (10); L-valine catabolic process (13)
Aspect: biological process
Evidence codes: IEA electronic annotation; IMP mutant phenotype

Genes annotated directly (2):
- BAT2 (branched-chain-amino-acid transaminase BAT2): involved in, IMP PMID:8702755; IEA
- BAT1 (branched-chain-amino-acid transaminase BAT1): involved in, IMP PMID:8702755; IEA

Further genes annotated to more specific terms (13):
- ADH1 (alcohol dehydrogenase ADH1)
- ADH3 (alcohol dehydrogenase ADH3)
- PDC6 (indolepyruvate decarboxylase 6)
- LPD1 (dihydrolipoyl dehydrogenase)
- EHD3 (mitochondrial 37S ribosomal protein mS47 EHD3)
- SFA1 (bifunctional alcohol dehydrogenase/S-(hydroxymethyl)glutathione dehydrogenase)
- PDC1 (indolepyruvate decarboxylase 1)
- ADH5 (alcohol dehydrogenase ADH5)
- ADH4 (alcohol dehydrogenase ADH4)
- ARO10 (phenylpyruvate decarboxylase ARO10)
- ADH2 (alcohol dehydrogenase ADH2)
- PDC5 (indolepyruvate decarboxylase 5)
- THI3 (branched-chain-2-oxoacid decarboxylase THI3)
